positive regulation of cell communication
Macaca mulatta, Gene Ontology annotations

Any process that increases the frequency, rate or extent of cell communication. Cell communication is the process that mediates interactions between a cell and its surroundings. Encompasses interactions such as signaling or attachment between one cell and another cell, between a cell and an extracellular matrix, or between a cell and any other aspect of its environment.

Identifier: GO:0010647
Parent terms: is a regulation of cell communication; is a positive regulation of cellular process
Regulates: positively regulates cell communication
Child terms with annotated genes: positive regulation of signal transduction (1156); positive regulation of hormone secretion (67); positive regulation of synaptic transmission (69); positive regulation of transmission of nerve impulse (3); positive regulation of Wnt protein secretion (3)
Aspect: biological process
Further genes annotated only to more specific terms: 1255
Evidence codes: IEA electronic annotation

Genes annotated directly: involved in, IEA (7):
PRKD1, HTR6, ERBB4, HDAC6, CARTPT, ERBB2, PRKD2
